secretory columnal luminar epithelial cell differentiation involved in prostate glandular acinus development
Rattus norvegicus, Gene Ontology annotations

The process in which a relatively unspecialized epithelial cell acquires specialized features of a secretory columnal luminar epithelial cell of the prostate.

Identifier: GO:0060528
Parent terms: is a glandular epithelial cell differentiation; is a epithelial cell differentiation involved in prostate gland development; part of prostate glandular acinus development
Aspect: biological process
Evidence codes: ISO sequence orthology

Genes annotated directly: acts upstream of or within, ISO (4):
- Foxa1 (forkhead box A1)
- Notch1 (notch receptor 1)
- Rxra (retinoid X receptor alpha)
- Wdr77 (WD repeat domain 77)
